olr1
Homo sapiens, Harmonizome dataset GeneRIF Biological Term Annotations

oxidized low density lipoprotein (lectin-like) receptor 1. This gene encodes a low density lipoprotein receptor that belongs to the C-type lectin superfamily. This gene is regulated through the cyclic AMP signaling pathway. The encoded protein binds, internalizes and degrades oxidized low-density lipoprotein. This protein may be involved in the regulation of Fas-induced apoptosis. This protein may play a role as a scavenger receptor. Mutations of this gene have been associated with atherosclerosis, risk of myocardial infarction, and may modify the risk of Alzheimer's disease. Alternate splicing results in multiple transcript variants.[provided by RefSeq, Feb 2010] (NCBI Entrez Gene Database, 4973)

Set type: biological term
Association: gene-biological term associations from literature-supported statements describing functions of genes
Measurement: association by literature curation

Genes (4):
CRP, MIR369, OLR1, OPRL1
